negative regulation of innate immune response
Sus scrofa, Gene Ontology annotations

Any process that stops, prevents, or reduces the frequency, rate or extent of the innate immune response.

Identifier: GO:0045824
Synonyms: down regulation of innate immune response; down-regulation of innate immune response; downregulation of innate immune response
Parent terms: is a negative regulation of response to biotic stimulus; is a negative regulation of defense response; is a negative regulation of response to external stimulus; is a regulation of innate immune response; is a negative regulation of immune response
Regulates: negatively regulates innate immune response
Child terms with annotated genes: negative regulation of complement activation, lectin pathway (2); negative regulation of natural killer cell mediated immunity (9); negative regulation of complement activation, alternative pathway (1); negative regulation of respiratory burst involved in inflammatory response (1); negative regulation of response to type II interferon (2); negative regulation of type I interferon-mediated signaling pathway (15); negative regulation of antifungal innate immune response (2)
Aspect: biological process
Evidence codes: IBA biological aspect of ancestor; IEA electronic annotation; ISS sequence or structural similarity

Genes annotated directly (2):
- TNFAIP3 (TNF alpha induced protein 3): involved in, IBA; IEA
- TYRO3 (TYRO3 protein tyrosine kinase): involved in, ISS; IEA

Genes annotated directly: involved in, IEA (19):
ATG5, BANF1, CEP63, DDX39A, DHX58, DTX4, HAVCR2, LYAR, MUL1, NLRP4, NMI, PARP1, PIM1, PTPN6, TREX1, TRIM21, USP38, YWHAZ, ZDHHC18

Genes annotated directly: involved in, IBA (4):
- ACOD1 (aconitate decarboxylase 1)
- CACTIN (cactin, spliceosome C complex subunit)
- NLRC3 (NLR family CARD domain containing 3)
- TRAFD1 (TRAF-type zinc finger domain containing 1)

Further genes annotated to more specific terms (29):
A2M, ARRB2, CD46, CLEC12B, DCST1, FAM3A, GIGYF2, INPP5D, INS, ISG15, KLRD1, LOC100519283, METTL3, MMP12, NECTIN4, NLRC5, OAS1, OTOP1, PARP14, SAMHD1, SERPINB9, SERPING1, STAT2, TGFB1, TIGIT,
TTLL12, USP15, USP18, YTHDF2
